# embryonic proventriculus

Organism: Drosophila melanogaster
Source: FlyBase phenotype annotations (phenotypic class, or the anatomical structure affected)

Proventriculus of the embryo. It contains three distinct cell layers: inner, intermediate and outer. At the anterior end, corresponding to the most anterior region of the midgut, imaginal cells are found at the level of the intermediate layer.

Genes whose perturbation gives this phenotype (15):
- sqh (spaghetti squash): sqh<AX3> (embryonic stage 15, male limited) PMID:20553709; sqh<AX3> (embryonic stage 17, male limited) PMID:20553709; sqh<AX3> (embryonic stage 16, male limited) PMID:20553709
- Cdc42 (Cell division cycle 42): Cdc42<3> PMID:14998929
- rhea (rhea): rhea<2> PMID:12408808
- shot (short stop): shot<unspecified> PMID:14998929
- lin (lines): lin<unspecified> PMID:12117814
- zip (zipper): zip<2> (embryonic stage 17) PMID:20553709; zip<4> (embryonic stage 17) PMID:20553709; zip<2> (embryonic stage 15) PMID:20553709; 3 more
- Delta (delta): Delta<9P> PMID:14998929
- drm (drumstick): drm<unspecified> PMID:14568103; drm<unspecified> PMID:12117814; drm<3> PMID:12117814; 5 more
- N (Notch): N<55e11> PMID:14998929
- bowl (brother of odd with entrails limited): bowl<unspecified> PMID:14568103
- Su(H) (Suppressor of Hairless): Su(H)<2> PMID:14998929
- dic (dicephalic): dic<1> PMID:11245582
- chic (chickadee): chic<221> (embryonic stage 15) PMID:20553709; chic<221> (embryonic stage 16) PMID:20553709; chic<221> (embryonic stage 17) PMID:20553709
- fng (fringe): fng<13> PMID:14998929
- Rok (Rho kinase): Rok<2> (embryonic stage 15, male limited) PMID:20553709; Rok<2> (embryonic stage 16, male limited) PMID:20553709; Rok<2> (embryonic stage 17, male limited) PMID:20553709

Identifier: FBbt:00005607
Parent terms: is a proventriculus; part of presumptive embryonic/larval digestive system
